Organism: Xenopus laevis
Source: Xenbase phenotype annotations

Genes whose perturbation gives this phenotype (4):
- shh.S (sonic hedgehog S homeolog): morpholino injection PMID:21276789
- atp6v0c.S (ATPase, H+ transporting, lysosomal 16kDa, V0 subunit c S homeolog): mRNA injection PMID:21761475
- shh.L (sonic hedgehog L homeolog): morpholino injection PMID:21276789
- atp6v0c.L (ATPase, H+ transporting, lysosomal 16kDa, V0 subunit c L homeolog): mRNA injection PMID:21761475

Phenotype: abnormally localised eye
An abnormally localised eye.
Identifier: XPO:0126513
Synonyms: abnormal position of eye
